GO term: intracellular sterol transport
Species: Caenorhabditis elegans
Database: Gene Ontology annotations
Description: The directed movement of sterols within cells.
Identifier: GO:0032366
Parent terms: is a sterol transport; is a intracellular lipid transport
Child terms with annotated genes: intracellular cholesterol transport (1)
Aspect: biological process
Evidence codes: IBA biological aspect of ancestor; IEA electronic annotation

Genes annotated directly (2):
- ZC328.3 (VASt domain-containing protein): involved in, IBA
- arv-1 (Protein ARV): involved in, IEA

Further genes annotated to more specific terms (1):
heh-1
